Organism: Homo sapiens
Source: Enrichr library Rare Diseases AutoRIF ARCHS4 Predictions
Set type: genes associated with a disease
Resource: https://amp.pharm.mssm.edu/geneshot/

Genes (200):
SUN2, TLR2, GRAMD1A, APOBR, NFKB2, NOD2, IL10RA, WAS, FURIN, TICAM1, ADGRE5, IL6R, PLEKHO1, ABCD1, ELF4, TGFB1, GBP2, OSCAR, RHOG, GMIP, TMBIM1, FCGRT, VASP, CSF2RB, NFKB1,
PLEKHO2, MYO9B, AQP9, MPEG1, OGFRL1, SOD2, MGAT1, PIK3R5, PRKCD, TRAF1, USP12, CTSS, SPI1, ARAP1, EHBP1L1, GRK2, NCF2, GAK, TBC1D2B, CYTH4, PSAP, PPM1M, FMNL1, IFI30, MMP19,
NCF1, LCP1, STK40, CYTH1, PPP1R18, OGFR, SLAMF7, TOM1, EHD1, TFE3, TLN1, EFHD2, DHX58, SBNO2, SIRPA, CYBA, CEBPB, RELT, MAP2K3, ARHGAP30, LCP2, LILRB2, IRF5, HCLS1, FERMT3,
ADAM8, ARHGEF11, CHMP4B, TNFRSF14, PARP10, EMILIN2, ZC3H12A, SRC, SQOR, SIGLEC9, RPS6KA1, NUCB1, RAPGEF1, PLEKHM2, TAP1, TCIRG1, CHST15, CSK, LAPTM5, MAN2B1, WDR81, RNF19B, NCF1B, ARHGEF2, STX11,
KLF13, AP5B1, SH3BP1, CTSZ, MX2, SOCS3, ITGAX, SMAP2, TNFAIP2, GNAI2, SECTM1, PFKFB3, LAMP1, HLA-E, C3AR1, LILRB4, HLA-A, ACSL1, TLR8, ICAM1, HELZ2, DNM2, AMPD3, SPHK1, BCL3,
LYN, GRN, NPL, STAT5A, ADORA2A, ZNF710, CD274, STAT6, HCK, CREG1, PPP1R9B, STXBP2, ARRB2, SLC43A2, SIGLEC1, CHST11, IL1RN, ELL, TMEM127, MOB3C, ISY1-RAB43, PIK3AP1, CCRL2, RIN3, GPSM3,
MYO1G, LILRB3, N4BP1, TRAPPC10, IGF2R, CD68, SLC15A3, ARHGAP27, RAB35, UNC93B1, C5AR1, CCR5, PARP12, RXRA, LITAF, GPR84, TYK2, PILRA, MAPKAPK2, LILRA6, PIM3, PLAUR, HLA-B, ANXA11, RAB5C,
THEMIS2, HK3, LGALS9, IFNGR2, GRINA, CASP5, CD4, RASSF5, IL17RA, RELB, NINJ1, ADGRE2, PLCB2, NADK, LILRB1, TYMP, AOAH, NFKBIE, TRIM25, PTPN1, FGR, CCR1, TNFRSF1B, TLR4, TNIP1

Set: Incontinentia pigmenti
